AURKA (aurora kinase A)
Homo sapiens, KEA3, Cheng.KSIN library

Content: kinase-substrate interactions compiled by Cheng and colleagues

Substrates (26):
AR, ARPC1B, BRCA1, CDC25B, CENPA, CETN2, CRMP1, DLGAP5, FADD, FAF1, GSK3B, H3C1, LATS2, MAP9, MAPRE3, MBD3, MCM2, MYBBP1A, PARD3, PHLDA1, PLK1, RALA, RASSF1, TACC3, TP53,
WWC1
